Marinesco-Sjogren syndrome
Xenopus tropicalis, Alliance of Genome Resources disease annotations

A syndrome characterized by congenital cataracts, cerebellar ataxia, progressive muscle weakness due to myopathy, and delayed psychomotor development.

Identifier: DOID:0080195
Synonyms: Garland-Moorhouse syndrome; hereditary oligophrenic cerebello-lental degeneration; Marinesco-Garland syndrome; Marinesco Sjogren Garland syndrome; Marinesco-Sjogren-like syndrome (MSLS); Marinesco Sjogren syndrome hypergonadotrophic hypogonadism
Parent terms: is a autosomal recessive cerebellar ataxia; is a muscular disease; is a intellectual disability; is a syndrome; is a cataract
Evidence codes: IEA electronic annotation

Associated genes (1):
- sil1 (SIL1 nucleotide exchange factor): implicated via orthology, IEA based on SIL1 (Sce), sil1 (Dre)
